# BT-549

Organism: Homo sapiens
Source: Harmonizome dataset Sanger Dependency Map Cancer Cell Line Proteomics
Set type: cell line
Association: gene-cell line associations by differential expression of genes across cell lines
Measurement: protein expression by mass spectrometry

cell line derived from Breast Carcinoma Tumour (Cell Model Passports, SIDM00122)

Higher abundance (99):
ABL2, ADAM9, AIFM1, ANLN, ANPEP, APOB, APP, ASAH1, ATP6AP1, ATP6AP2, B4GALT5, CCAR2, CD99L2, CDC42EP1, CDCP1, CLMP, CNTN1, COA4, COA6, COA7, COL15A1, DAXX, DIAPH3, EMC4, EMC6,
EMD, FSTL1, GJA1, GLT8D1, GOLGA7, HK2, HPSE, IFNGR1, IGF2R, IL6ST, ITIH3, ITM2B, ITSN2, JAK1, KATNAL2, KIAA2013, KIF20A, LAMC1, LAMP1, LOXL2, LRP10, MMGT1, MMP27, MPZL1, NAALAD2,
NAMPT, NRAS, NUDCD1, NUP88, OSMR, P3H2, P4HA1, PCM1, PDLIM5, PLAA, PLD3, PLIN2, PLOD1, PRDX4, PRKDC, PTTG1IP, RAB2A, RBM15, RNF5, SAR1A, SDCBP, SERINC1, SHB, SIL1, SIPA1L1,
SLC19A1, SLC20A1, SLC38A2, SLC39A14, SLC4A7, SLC52A2, SLC7A1, SOD2, STOML2, STX12, SUPV3L1, SYT11, TAX1BP1, TFRC, THOC6, TMEM43, TMEM59, TOR1A, UAP1, VAMP7, VCP, VCPIP1, VHL, WTAP

Lower abundance (98):
HPS5, BCAM, MPDZ, ARFGEF2, CTSA, MYO7A, BST2, MAP1A, COQ3, EOGT, AAGAB, PHRF1, USP19, PGPEP1, TOR4A, ACADSB, CNNM3, ST3GAL4, C12orf43, THYN1, HEXA, KATNB1, ITPR3, HLA-B, CFAP47,
COQ5, AKAP9, NFU1, SRP9, KIN, CCNB2, DNAH5, CDK6, HOXC10, PPT1, BOD1L1, CCDC43, AGL, FBP1, PSMB9, SPAG7, NAGA, NUDT4, CCDC59, ARHGAP29, RP9, LRRC1, DOCK2, GALE, ZNF768,
ARMCX1, SACK1B, TCL1A, LIPH, CRTC1, DENND10, OGFOD3, TCEAL3, FN3KRP, VPS16, CNOT11, FHOD1, ITGA10, KRT85, PHOSPHO1, DNAJB2, RPS6KA3, KIFAP3, GPATCH11, EHHADH, TPD52, WDR91, HAUS4, ABLIM1, AGPS,
RNASET2, NECAP1, STEAP4, SLC39A11, SIRT3, SPR, SOD1, PLA2G15, TPP1, PCF11, GNAO1, REPIN1, GUSB, TRIT1, BLOC1S3, COL13A1, NUDT8, PLBD2, TNC, TSPAN14, HBB, TBC1D24, NBEAL1

Link: https://cellmodelpassports.sanger.ac.uk/passports/SIDM00122
